ZNF429 (zinc finger protein 429)
Homo sapiens, DoRothEA, low-confidence levels D and E

Confidence scale: A (highest, curated) to E (lowest, predicted from motifs or co-expression)

Confidence E, positive mode of regulation (159):
AASDH ABHD10 AKAP3 ARV1 ASF1A ATF7IP BBS10 BKGD BROX C17orf75 C2CD5 CARF CASP8AP2 CBR4 CEP192 CETN3 COX15 CROT CXXC4 DBT DEMA1 DHFR2 DIS3L DPY19L4 DUS4L
DUSP19 EFCAB11 EFCAB7 EHHADH ERI2 ERLIN2 ERMARD ETFBKMT FAM47E GOPC HAUS3 HDHD2 HFE IFT70B IGF1R IMPACT IRAK1BP1 ISCA2 KBTBD7 KDM4A KLHL27 KLLN KRCC1 KRIT1 L2HGDH
LANCL1 LHX4 LIAS LYRM7 MAP10 MAPKAPK2 MBLAC2 METTL15 MPPE1 MRPS14 MSH2 MTNAP1 MTRES1 NAPEPLD NICN1 NTPCR NUBPL NUDT12 NUDT13 NUDT6 NVL ORC4 OSGEPL1 PCBD2 PEX12
PIGV PLA2G12A PRIMPOL PTCD2 PTER PTGR3 PXMP4 RMI1 RNF170 RNF180 RPAP2 RSPH3 SALL2 SCRN3 SENP8 SETDB2 SIRT5 SKIDA1 SLC12A6 SLC24A1 SLC35E3 SLX4IP SMARCA2 SMC2 SPG11
SPIN3 SYNJ2BP TCEANC2 TFCP2 THAP10 THAP6 THNSL1 TMEM144 TMEM232 TNRC6B TOGARAM1 TRIQK TRMT1L USF3 USP51 VPS50 VPS52 WDR31 WDR5B YIPF4 ZBTB14 ZFP14 ZFP30 ZFP62 ZKSCAN3
ZMYM1 ZMYM4 ZMYND12 ZNF225 ZNF253 ZNF268 ZNF28 ZNF311 ZNF33A ZNF33B ZNF396 ZNF41 ZNF43 ZNF491 ZNF493 ZNF568 ZNF585A ZNF585B ZNF599 ZNF606 ZNF616 ZNF619 ZNF623 ZNF624 ZNF626
ZNF69 ZNF701 ZNF717 ZNF737 ZNF776 ZNF780A ZNF808 ZNF846 ZNF85
